# Glomerular cell

Organism: Homo sapiens
Source: miEAA, Published cell specific mature

microRNAs (1):
- hsa-miR-3177-3p
